positive regulation of mesenchymal to epithelial transition involved in metanephros morphogenesis
Macaca mulatta, Gene Ontology annotations

Any process that increases the rate, frequency or extent of the transition where a mesenchymal cell establishes apical/basolateral polarity, forms intercellular adhesive junctions, synthesizes basement membrane components and becomes an epithelial cell that will contribute to the shaping of the metanephros.

Identifier: GO:0072108
Parent terms: is a regulation of mesenchymal to epithelial transition involved in metanephros morphogenesis; is a positive regulation of epithelial cell differentiation; is a positive regulation of morphogenesis of an epithelium
Regulates: positively regulates mesenchymal to epithelial transition involved in metanephros morphogenesis
Aspect: biological process
Evidence codes: IEA electronic annotation

Genes annotated directly (1):
- LIF (LIF interleukin 6 family cytokine): involved in, IEA
